Organism: Homo sapiens
Source: miEAA, miRTarBase mature

microRNAs (65):
hsa-miR-106a-5p, hsa-miR-106b-5p, hsa-miR-1203, hsa-miR-1207-5p, hsa-miR-1286, hsa-miR-1343-5p, hsa-miR-140-3p, hsa-miR-17-5p, hsa-miR-184, hsa-miR-20a-5p, hsa-miR-20b-5p, hsa-miR-211-3p, hsa-miR-2110, hsa-miR-218-5p, hsa-miR-3064-5p, hsa-miR-3180, hsa-miR-3180-3p, hsa-miR-3184-5p, hsa-miR-3196, hsa-miR-329-3p, hsa-miR-3609, hsa-miR-362-3p, hsa-miR-3648, hsa-miR-3652, hsa-miR-3978,
hsa-miR-423-5p, hsa-miR-4430, hsa-miR-4487, hsa-miR-4505, hsa-miR-450a-2-3p, hsa-miR-4743-5p, hsa-miR-4763-3p, hsa-miR-4787-5p, hsa-miR-4796-3p, hsa-miR-493-3p, hsa-miR-505-5p, hsa-miR-509-3p, hsa-miR-5189-3p, hsa-miR-519a-3p, hsa-miR-519b-3p, hsa-miR-519c-3p, hsa-miR-519d-3p, hsa-miR-526b-3p, hsa-miR-548ah-5p, hsa-miR-5580-5p, hsa-miR-5787, hsa-miR-627-5p, hsa-miR-6504-5p, hsa-miR-6752-5p, hsa-miR-6810-5p,
hsa-miR-6816-5p, hsa-miR-6820-5p, hsa-miR-6825-5p, hsa-miR-6827-5p, hsa-miR-6842-3p, hsa-miR-6842-5p, hsa-miR-6850-3p, hsa-miR-6857-5p, hsa-miR-7110-5p, hsa-miR-7845-5p, hsa-miR-8485, hsa-miR-875-3p, hsa-miR-924, hsa-miR-93-5p, hsa-miR-939-5p

microRNA set: CBX8
